# Highly expressed in Smooth muscle cell carotid artery

Organism: Homo sapiens
Source: miEAA, Cellular miRNAome Highly expressed mature

microRNAs (12):
hsa-let-7a-5p hsa-let-7f-5p hsa-let-7i-5p hsa-miR-100-5p hsa-miR-125b-5p hsa-miR-127-3p hsa-miR-148a-3p hsa-miR-181a-5p hsa-miR-21-5p hsa-miR-22-3p hsa-miR-27a-3p hsa-miR-92a-3p
